Organism: Gallus gallus
Source: Gene Ontology annotations
Aspect: molecular function
Evidence codes: IEA electronic annotation

Genes annotated directly (1):
- B3GNT5 (UDP-GlcNAc:betaGal beta-1,3-N-acetylglucosaminyltransferase 5): enables, IEA

GO term: lactosylceramide 1,3-N-acetyl-beta-D-glucosaminyltransferase activity
Catalysis of the reaction: a beta-D-Gal-(1->4)-beta-D-Glc-(1<->1)-Cer(d18:1(4E)) + UDP-N-acetyl-alpha-D-glucosamine = a beta-D-GlcNAc-(1->3)-beta-D-Gal-(1->4)-beta-D-Glc-(1<->1)-Cer(d18:1(4E)) + H+ + UDP.
Identifier: GO:0047256
Parent terms: is a acetylglucosaminyltransferase activity
